Hepatocellular Carcinoma
Homo sapiens, Harmonizome dataset DisGeNET Gene-Disease Associations

A primary malignant neoplasm of epithelial liver cells. It ranges from a well-differentiated tumor with EPITHELIAL CELLS indistinguishable from normal HEPATOCYTES to a poorly differentiated neoplasm. The cells may be uniform or markedly pleomorphic, or form GIANT CELLS. Several classification schemes have been suggested.. Tumors or cancer of the LIVER.|A malignant tumor that arises from hepatocytes. Hepatocellular carcinoma is relatively rare in the United States but very common in all African countries south of the Sahara and in Southeast Asia. Most cases are seen in patients over the age of 50 years, but this tumor can also occur in younger individuals and even in children. Hepatocellular carcinoma is more common in males than females and is associated with hepatitis B, hepatitis C, chronic alcohol abuse and cirrhosis. Serum elevation of alpha-fetoprotein occurs in a large percentage of patients with hepatocellular carcinoma. Grossly, hepatocellular carcinoma may present as a single mass, as multiple nodules, or as diffuse liver involvement. Microscopically, there is a wide range of differentiation from tumor to tumor (well differentiated to poorly differentiated tumors). Hepatocellular carcinomas quickly metastasize to regional lymph nodes and lung. The overall median survival of untreated liver cell carcinoma is about 4 months. The most effective treatment of hepatocellular carcinoma is complete resection of the tumor. Lately, an increasing number of tumors have been treated with liver transplantation. --2002|A malignant tumor that arises from hepatocytes. Hepatocellular carcinoma is relatively rare in the United States but very common in all African countries south of the Sahara and in Southeast Asia. Most cases are seen in patients over the age of 50 years, but this tumor can also occur in younger individuals and even in children. Hepatocellular carcinoma is more common in males than females and is associated with hepatitis B, hepatitis C, chronic alcohol abuse and cirrhosis. Serum elevation of alpha-fetoprotein occurs in a large percentage of patients with hepatocellular carcinoma. Grossly, hepatocellular carcinoma may present as a single mass, as multiple nodules, or as diffuse liver involvement. Microscopically, there is a wide range of differentiation from tumor to tumor (well differentiated to poorly differentiated tumors). Hepatocellular carcinomas quickly metastasize to regional lymph nodes and lung. The overall median survival of untreated liver cell carcinoma is about 4 months. The most effective treatment of hepatocellular carcinoma is complete resection of the tumor. Lately, an increasing number of tumors have been treated with liver transplantation. (Experimental Factor Ontology, EFO_0000182)

Link: https://www.disgenet.org/browser/0/1/0/C1112459
Set type: disease
Association: gene-disease associations curated from genetic association studies
Measurement: genetic association by data aggregation from genome-wide association and other genetic association studies

Genes (14):
VEGFA, EPCAM, TP53, APEX1, ABO, SMUG1, TNF, KDR, AFP, TGFBR1, ADAM17, GALNT14, CXCL8, ALB
